Gene set: PMC10025542-DataSheet1.CSV--Driver Gene AND Unclassified Gene NOT DEG NOT Marker Gene NOT Suppressor Gene NR4A2
Species: Homo sapiens
Database: Enrichr library Rummagene transcription factors
Study: PMC10025542
Set type: gene sets mined from supplementary tables of open-access papers
Resource: https://rummagene.com/

Genes (11):
- HMGB1 (high mobility group box 1)
- ATP5MC3 (ATP synthase membrane subunit c locus 3)
- ALOX15 (arachidonate 15-lipoxygenase)
- ELAVL1 (ELAV like RNA binding protein 1)
- ACSF2 (acyl-CoA synthetase family member 2)
- RPL8 (ribosomal protein L8)
- IREB2 (iron responsive element binding protein 2)
- AGPAT3 (1-acylglycerol-3-phosphate O-acyltransferase 3)
- ALOX5 (arachidonate 5-lipoxygenase)
- MAPK14 (mitogen-activated protein kinase 14)
- ALOX12 (arachidonate 12-lipoxygenase, 12S type)
